Organism: Arabidopsis thaliana
Source: Plant Cistrome DAP-seq (O'Malley et al. 2016)
Assay: DAP-seq on PCR-amplified, unmethylated leaf genomic DNA
Peaks: 839
Target rule: peak summit from 1,000 bp upstream to 200 bp downstream of the gene start

Genes with a peak near their start (265):
ABCB1, ABCG34, ABCG5, ADK1, ADS2, AGF1, AKRP, AT1G04930, AT1G04945, AT1G06330, AT1G06880, AT1G11540, AT1G11630, AT1G11640, AT1G11850, AT1G11930, AT1G14225, AT1G14590, AT1G15825, AT1G15830, AT1G19310, AT1G20270, AT1G20280, AT1G25320, AT1G25530,
AT1G26640, AT1G26650, AT1G27880, AT1G32290, AT1G36095, AT1G36150, AT1G47497, AT1G48590, AT1G48750, AT1G55040, AT1G55365, AT1G62010, AT1G63535, AT1G63540, AT1G66235, AT1G68500, AT1G68568, AT1G71180, AT1G73550, AT1G73750, AT1G74240, AT1G74929, AT1G75000, AT1G75710, AT1G76185,
AT1G77680, AT1G77880, AT1G78040, AT1G78850, AT1G79540, AT2G01010, AT2G01020, AT2G01021, AT2G01023, AT2G01790, AT2G04090, AT2G05590, AT2G07687, AT2G08986, AT2G10602, AT2G11462, AT2G13440, AT2G16990, AT2G20360, AT2G28600, AT2G30830, AT2G32415, AT2G32600, AT2G33550, AT2G34530,
AT2G34970, AT2G42170, AT2G43490, AT2G47844, AT2G47850, AT3G01520, AT3G02530, AT3G03270, AT3G04650, AT3G04732, AT3G05540, AT3G05545, AT3G07340, AT3G07830, AT3G07910, AT3G09980, AT3G11591, AT3G15251, AT3G18310, AT3G18870, AT3G18880, AT3G19630, AT3G21215, AT3G25060, AT3G25990,
AT3G26130, AT3G27120, AT3G28321, AT3G42660, AT3G44070, AT3G44400, AT3G45880, AT3G48550, AT3G49830, AT3G50140, AT3G53170, AT3G54630, AT3G57540, AT3G60410, AT3G60980, AT4G01400, AT4G01410, AT4G02655, AT4G03460, AT4G09649, AT4G10030, AT4G10270, AT4G12240, AT4G14530, AT4G17453,
AT4G19410, AT4G21140, AT4G22490, AT4G25170, AT4G27720, AT4G28405, AT4G28410, AT4G29360, AT4G29640, AT4G36105, AT4G36268, AT4G36510, AT4G38140, AT5G01070, AT5G01170, AT5G03030, AT5G05240, AT5G05330, AT5G05570, AT5G10340, AT5G14440, AT5G14450, AT5G17570, AT5G18590, AT5G23850,
AT5G35830, AT5G38360, AT5G38720, AT5G38730, AT5G49138, AT5G49370, AT5G52970, AT5G53260, AT5G54210, AT5G55060, AT5G61412, AT5G62200, AT5G63820, AT5G64320, AT5G66060, AT5G66840, AT5G67020, ATGSTF13, ATL43, ATMAP4K ALPHA1, ATPD, BON2, BSK7, BSK9, BUBR1,
CAK4, CAT5, CESA1, CESA2, CIPK18, COX17, CPB, CSI1, CSLB01, cwINV4, DPA4, E2F3, emb1129, ENODL19, ERF11, ERF9, EXO84B, FRS2, FTRA1, FtsHi1, GALS1, GAUT3, GH9B8, GIK, GLIP6,
GulLO1, HAC5, HAP6, HD1, HDG3, HTB2, HXK2, KCO3, LBD11, LHCB6, MED22B, MES6, MGT4, MKK5, MYB12, MYB120, MYB56, NAC3, NDF5, NF-YB3, NodGS, NP3, NTT, NUDX19, OFP12,
OPR2, PAP25, PDC3, PDF1.5, PDIL5-1, PDV1, PERK4, PGPS2, PHS1, PLP3b, PRF5, PRP1, PRP39, PRX52, PYL7, QUA1, RAB18, RPE, RR10, RSW10, SCO3, SHN2, SHW1, SLK1, SPPL4,
SYNC3, TAF11b, TAF12, TAR1, Tic20-I, Tic20-II, TOM22-I, TRM25, U2.2, UDG4, WOX13, XIB, XT2, XTH6, YY1

Regulon: AT5G65130 binding targets
Family: AP2EREBP
Product: Integrase-type DNA-binding superfamily protein
GEO sample: GSM1925051
